Organism: Homo sapiens
Source: Enrichr library PFOCR Pathways 2023
Set type: genes read from a pathway figure of a published paper
Resource: https://pfocr.wikipathways.org/

Genes (9):
- FGF19 (fibroblast growth factor 19)
- TLR4 (toll like receptor 4)
- CYP7A1 (cytochrome P450 family 7 subfamily A member 1)
- S1PR2 (sphingosine-1-phosphate receptor 2)
- SPHK2 (sphingosine kinase 2)
- PDK1 (pyruvate dehydrogenase kinase 1)
- FGF15
- SPHK1 (sphingosine kinase 1)
- DR1 (down-regulator of transcription 1)

Set: PMC4219936 F2
Study: PMC4219936
